Organism: Homo sapiens
Source: Alliance of Genome Resources disease annotations
Evidence codes: IAGP association of genotype and phenotype

Associated genes (1):
- PTDSS1 (phosphatidylserine synthase 1): implicated, IAGP

Disease: Lenz-Majewski hyperostotic dwarfism
A syndrome characterized by intellectual disability, sclerosing bone dysplasia, distinct craniofacial, dental, cutaneous and distal-limb anomalies that has material basis in heterozygous mutation in the PTDSS1 gene on chromosome 8q22.1.
Identifier: DOID:0111507
Synonyms: delayed closure of fontanel, proximal symphalangism, prominent cutaneous veins,mental retardation, and progressive skeletal sclerosis; Lenz-Majewski hyperostosis syndrome; Lenz-Majewski syndrome; LMHD; multiple congenital anomalies, mental retardation, and progressive skeletal sclerosis; PTDSS1-RELATED CONDITION
Parent terms: is a autosomal dominant disease; is a bone development disease; is a intellectual disability; is a syndrome; is a Multiple Abnormalities
